Disease: congenital disorder of glycosylation, type IIq
Species: Homo sapiens
Database: GenCC gene-disease validity submissions
Identifier: MONDO:0054559

Genes (1):
- COG2 (component of oligomeric golgi complex 2): limited (autosomal recessive, ClinGen) PMID:7962052 PMID:11980916; strong (autosomal recessive, Labcorp Genetics (formerly Invitae)) PMID:24784932 PMID:29878199; supportive (autosomal recessive, Orphanet) PMID:24784932
